# Mitochondrial translation factors (TLNF-M)

Organism: Drosophila melanogaster
Source: FlyBase gene groups

Mitochondrial translation elongation factors (TLNF-MEF) (4):
mEFTu1 mEFG1 mEFTu2 mEFTs

Mitochondrial translation release factors (TLNF-MRF) (3):
mRF1, CG30100, CG6094

Mitochondrial translation recycling factors (TLNF-MRRF) (2):
- mRRF2 (mitochondrial ribosome recycling factor 2)
- mRRF1 (mitochondrial ribosome recycling factor 1)

Mitochondrial translation initiation factors (TLNF-MIF) (2):
mIF3, mIF2

Identifier: FBgg0000572
Parent terms: subgroup of Translation factors (TLNF)
Child terms with annotated genes: Mitochondrial translation elongation factors (TLNF-MEF) (4); Mitochondrial translation release factors (TLNF-MRF) (3); Mitochondrial translation recycling factors (TLNF-MRRF) (2); Mitochondrial translation initiation factors (TLNF-MIF) (2)
